Organism: Homo sapiens
Source: GenCC gene-disease validity submissions

Genes (1):
- HS6ST2 (heparan sulfate 6-O-sulfotransferase 2): limited (x-linked, Ambry Genetics); limited (unknown, Labcorp Genetics (formerly Invitae)) PMID:30471091

Disease: Paganini-Miozzo syndrome
Identifier: MONDO:0026724
